DGIdb Drug Targets 2026
Organism: Homo sapiens
Source: Harmonizome
Sets of proteins targeted by drugs by data aggregation

RUBITECAN: TOP1, AR
GRAMICIDIN S: AR
3-PHENACYL-UDP: P2RY6
GREEN TEA EXTRACT: SLC2A4, NOS1, ERBB2, ABCB1, CYP1A2
COBALAMIN: TCN1, GNMT, MTRR, AGER, DHFR, MAOB
  A cobalt-corrinoid hexaamide that is cobalamin with the oxidation state of the central cobalt atom unspecified. (Chemical Entities of Biological Interest Ontology, CHEBI_30411)
ABEDITEROL: ADRB2, ADRB3, ADRB1
RITLECITINIB TOSYLATE: TXK, TEC, BMX, ITK, BTK, JAK3
XMD8-92: DCLK2, TNK1, MAPK7, PLK4
  A dimethylpyrimido[4,5-b][1,4]benzodiazepin-6-one carrying at C-2 on the pyrimidine ring a [2-ethoxy-4-(4-hydroxypiperidin-1-yl)phenyl]amino substituent. It is an inhibitor of the BMK1 kinase pathway. (Chemical Entities of Biological Interest Ontology, CHEBI_60325)
METHOXYVONE: SMN2, SMN1, ATAD5, CYP3A4
THIOACETAZONE: AR
PLATELET ACTIVATING FACTOR: PTAFR
CIFEA: MTNR1B
DIBOTERMIN ALFA: ACVR2A, ACVR2B, BMPR2, BMPR1B, BMPR1A, ACVR1
SSR240612: BDKRB1
DEXNIGULDIPINE: ADORA3
SPARSENTAN: EDNRA, AGTR2, AGTR1
INDACATEROL: UGT1A1, ADRB2, ADRB1, CHRM1
PD123319: AGTR2
  An imidazopyridine consisting of 4,5,6,7-tetrahydro-1H-imidazo[4,5-c]pyridine having 4-(dimethylamino)-3-methylbenzyl, diphenylacetyl and carboxy and groups at positions 1, 5 and 6 respectively (Chemical Entities of Biological Interest Ontology, CHEBI_61014)
DIROZALKIB: ALK
ACHE REACTIVATOR 2: ACHE
INTERFERON ALFA-N1: IFNAR2, IFNL4, IFNAR1, IFNL3
BAMOSIRAN: ADRB2
PHENYLEPHRINE: ADRA1B, ADRA1A, ADRA1D, DRD1, DRD2
  A member of the class of the class of phenylethanolamines that is 2-(methylamino)ethanol substituted by a 3-hydroxyphenyl group at position 1. (Chemical Entities of Biological Interest Ontology, CHEBI_8093)
ALUMINUM: ATP1A1
PREDNICARBATE: ANXA1, NR3C1, NFE2L2, AR
EPIPODOPHYLLOTOXIN COMPOUND: ABCC1, ABCB1
DAIDZIN: BRCA1, NPC1, ATAD5
BOC-ATE: SSTR3, SSTR5, SSTR2
MRS8054: ADORA3
CANLITINIB: AXL, KDR
